# breast carcinoma

Organism: Drosophila melanogaster
Source: Alliance of Genome Resources disease annotations
Evidence codes: IEA electronic annotation

A breast cancer that has material basis in abnormally proliferating cells derives from epithelial cells.

Associated genes (69):
- Try29F (Trypsin 29F): marker via orthology, IEA based on KLK6 (Hsa)
- CG8299 (uncharacterized protein): marker via orthology, IEA based on KLK6 (Hsa)
- Cyp12b2 (Cytochrome P450 12b2): marker via orthology, IEA based on CYP24A1 (Hsa)
- Lerp (lysosomal enzyme receptor protein): marker via orthology, IEA based on IGF2R (Hsa)
- Pc (Polycomb): marker via orthology, IEA based on CBX7 (Hsa)
- Cyp12d1-p (Cytochrome P450 12d1 proximal): marker via orthology, IEA based on CYP24A1 (Hsa)
- Cyp49a1 (Cytochrome P450 49a1): marker via orthology, IEA based on CYP24A1 (Hsa)
- Cyp12a5 (Cytochrome P450 12a5): marker via orthology, IEA based on CYP24A1 (Hsa)
- tai (taiman): marker via orthology, IEA based on NCOA1 (Hsa), NCOA3 (Hsa)
- thoc5 (thoc5): implicated via orthology, IEA based on THOC5 (Hsa)
- sl (small wing): marker via orthology, IEA based on PLCG1 (Hsa)
- twi (twist): implicated via orthology, IEA based on TWIST1 (Hsa)
- mre11 (meiotic recombination 11): marker via orthology, IEA based on MRE11 (Hsa)
- HDAC1 (Histone deacetylase 1): marker via orthology, IEA based on HDAC1 (Hsa)
- Cyp12e1 (Cytochrome P450 12e1): marker via orthology, IEA based on CYP24A1 (Hsa)
- Eno (Enolase): marker via orthology, IEA based on ENO2 (Hsa)
- Rrp1 (Recombination repair protein 1): marker via orthology, IEA based on APEX1 (Hsa)
- Msh6 (Msh6): marker via orthology, IEA based on MSH6 (Hsa)
- CAH9 (Carbonic anhydrase 9): marker via orthology, IEA based on CA9 (Hsa)
- CG15365 (uncharacterized protein): marker via orthology, IEA based on LZTS1 (Hsa)
- tefu (telomere fusion): marker via orthology, IEA based on ATM (Hsa)
- trr (trithorax-related): marker via orthology, IEA based on KMT2D (Hsa)
- PolE1 (DNA polymerase epsilon subunit 1): implicated via orthology, IEA based on POL2 (Sce)
- Cdk4 (Cyclin-dependent kinase 4): implicated via orthology, IEA based on CDK4 (Hsa)
- Sox14 (Sox box protein 14): marker via orthology, IEA based on SOX4 (Hsa)
- CTCF (CTCF): marker via orthology, IEA based on CTCF (Hsa)
- Amph (Amphiphysin): implicated via orthology, IEA based on BIN1 (Hsa)
- Prosbeta1 (Proteasome beta1 subunit): marker via orthology, IEA based on Psmb9 (Rno)
- Tsp66E (Tetraspanin 66E): marker via orthology, IEA based on CD82 (Hsa)
- Drice (Death related ICE-like caspase): marker via orthology, IEA based on CASP3 (Hsa)
- twe (twine): marker via orthology, IEA based on CDC25A (Hsa), CDC25B (Hsa)
- spel1 (spellchecker1): marker via orthology, IEA based on MSH2 (Hsa)
- Cyp12d1-d (Cytochrome P450 12d1 distal): marker via orthology, IEA based on CYP24A1 (Hsa)
- Decay (Death executioner caspase related to Apopain/Yama): marker via orthology, IEA based on CASP3 (Hsa)
- pix (pixie): marker via orthology, IEA based on ABCE1 (Hsa)
- awd (abnormal wing discs): marker via orthology, IEA based on NME1 (Hsa)
- Mmp2 (Matrix metalloproteinase 2): marker via orthology, IEA based on MMP14 (Hsa)
- Cyp12c1 (Cytochrome P450 12c1): marker via orthology, IEA based on CYP24A1 (Hsa)
- Timp (Tissue inhibitor of metalloproteases): implicated via orthology, IEA based on TIMP3 (Hsa) | marker via orthology, IEA based on TIMP3 (Hsa)
- Utx (Utx histone demethylase): marker via orthology, IEA based on KDM6B (Hsa)
- CG31954 (uncharacterized protein): marker via orthology, IEA based on KLK6 (Hsa)
- RnrS (Ribonucleoside diphosphate reductase small subunit): marker via orthology, IEA based on RRM2 (Hsa)
- zfh2 (Zn finger homeodomain 2): marker via orthology, IEA based on ZFHX3 (Hsa)
- stg (string): marker via orthology, IEA based on CDC25A (Hsa), CDC25B (Hsa)
- rho-7 (rhomboid-7): marker via orthology, IEA based on PARL (Hsa)
- fz (frizzled): marker via orthology, IEA based on FZD1 (Hsa), FZD2 (Hsa)
- CG9095 (uncharacterized protein): marker via orthology, IEA based on CD46 (Hsa)
- ATP7 (ATP7): marker via orthology, IEA based on ATP7B (Hsa)
- Cyp12a4 (Cytochrome P450 12a4): marker via orthology, IEA based on CYP24A1 (Hsa)
- Meltrin (meltrin): marker via orthology, IEA based on ADAM28 (Hsa)
- eg (eagle): implicated via orthology, IEA based on ESR1 (Hsa) | marker via orthology, IEA based on ESR1 (Hsa)
- polo (polo): marker via orthology, IEA based on PLK1 (Hsa)
- Ddr (Discoidin domain receptor): implicated via orthology, IEA based on DDR1 (Hsa)
- Egfr (Epidermal growth factor receptor): implicated via orthology, IEA based on EGFR (Hsa) | marker via orthology, IEA based on EGFR (Hsa)
- smal (smoke alarm): implicated via orthology, IEA based on DDR1 (Hsa)
- cno (canoe): marker via orthology, IEA based on AFDN (Hsa)
- Cyp301a1 (Cytochrome P450 301a1): marker via orthology, IEA based on CYP24A1 (Hsa)
- Smox (Smad on X): marker via orthology, IEA based on SMAD2 (Hsa)
- Tsp96F (Tetraspanin 96F): marker via orthology, IEA based on CD9 (Hsa)
- CAH7 (Carbonic anhydrase 7): marker via orthology, IEA based on CA9 (Hsa)
- FBXO11 (F-box protein 11): implicated via orthology, IEA based on FBXO11 (Hsa)
- Amacr (Alpha-methylacyl-CoA racemase): marker via orthology, IEA based on AMACR (Hsa)
- Pvr (PDGF- and VEGF-receptor related): marker via orthology, IEA based on KDR (Hsa); IEA based on PDGFRA (Hsa), PDGFRB (Hsa)
- Lkb1 (Lkb1 kinase): marker via orthology, IEA based on STK11 (Hsa)
- Rho1 (Rho1): implicated via orthology, IEA based on RHOA (Hsa)
- nej (nejire): marker via orthology, IEA based on EP300 (Hsa)
- Dcp-1 (Death caspase-1): marker via orthology, IEA based on CASP3 (Hsa)
- Fas3 (Fasciclin 3): implicated via orthology, IEA based on CADM1 (Hsa)
- Bx42 (Bx42): marker via orthology, IEA based on SNW1 (Hsa)

Further genes annotated to more specific terms (87):
- Akt (Akt kinase)
- alpha-Cat (alpha Catenin)
- Antp (Antennapedia)
- aPKC (atypical protein kinase C)
- arm (armadillo)
- Arpc2 (Actin-related protein 2/3 complex, subunit 2)
- ARY (Aldo-keto reductase on Y)
- aurA (aurora A)
- BI-1 (Bax Inhibitor-1)
- BNIP3 (BNIP3)
- Brms1 (BRMS1 transcriptional repressor)
- Bsg (Basigin)
- btl (breathless)
- C901 (C901)
- Cat (Catalase)
- CatB (Catalase B)
- Ccn (Ccn)
- CG10226 (uncharacterized protein)
- CG10863 (uncharacterized protein)
- CG12951 (uncharacterized protein)
- CG1620 (uncharacterized protein)
- CG16749 (uncharacterized protein)
- CG16998 (uncharacterized protein)
- CG32270 (uncharacterized protein)
- CG32271 (uncharacterized protein)
- CG32277 (uncharacterized protein)
- CG32536 (uncharacterized protein)
- CG33177 (uncharacterized protein)
- CG33178 (uncharacterized protein)
- CG3795 (uncharacterized protein)
- CG7560 (uncharacterized protein)
- CG9436 (uncharacterized protein)
- Crk (Crk oncogene)
- croc (crocodile)
- CycD (Cyclin D)
- CycE (Cyclin E)
- dco (discs overgrown)
- Det (Deterin)
- Diap1 (Death-associated inhibitor of apoptosis 1)
- Diap2 (Death-associated inhibitor of apoptosis 2)
- Dif (Dorsal-related immunity factor)
- dl (dorsal)
- dlg1 (discs large 1)
- E(z) (Enhancer of zeste)
- Fak (Focal adhesion kinase)
- htl (heartless)
- hyd (hyperplastic discs)
- inaC (inactivation no afterpotential C)
- kay (kayak)
- ksr (kinase suppressor of ras)
- Mdr49 (Multi drug resistance 49)
- Mdr50 (Multi drug resistance 50)
- Mdr65 (Multi drug resistance 65)
- Mgstl (Microsomal glutathione S-transferase-like)
- Mkk4 (MAP kinase kinase 4)
- Mlh1 (Mlh1)
- Muc11A (Mucin 11A)
- Muc12Ea (Mucin 12Ea)
- Np (Notopleural)
- Oatp33Ea (Organic anion transporting polypeptide 33Ea)
- Oatp58Da (Organic anion transporting polypeptide 58Da)
- Oatp58Db (Organic anion transporting polypeptide 58Db)
- Oatp58Dc (Organic anion transporting polypeptide 58Dc)
- p130CAS (p130CAS)
- p53 (p53)
- Pak (p21-activated kinase)
- PCNA (Proliferating cell nuclear antigen)
- PCNA2 (Proliferating cell nuclear antigen 2)
- Phb1 (Prohibitin 1)
- Pkc53E (Protein C kinase 53E)
- Pten (Phosphatase and tensin homolog)
- rad50 (rad50)
- Rbf2 (Retinoblastoma-family protein 2)
- rictor (rapamycin-insensitive companion of Tor)
- run (runt)
- RunxA (Runt related A)
- RunxB (Runt related B)
- SAK (Sak kinase)
- Sb (Stubble)
- shf (shifted)
- sima (similar)
- spo (spook)
- spok (spookier)
- Src42A (Src oncogene at 42A)
- Stat92E (Signal-transducer and activator of transcription protein at 92E)
- Top2 (Topoisomerase 2)
- XRCC1 (XRCC1)

Identifier: DOID:3459
Synonyms: breast carcinomas; carcinoma of breast; human mammary carcinoma; human mammary carcinomas; mammary carcinoma
Parent terms: is a breast cancer; is a carcinoma
Child terms with annotated genes: breast lobular carcinoma (5); breast ductal carcinoma (44); breast adenocarcinoma (11); breast metaplastic carcinoma (1); female breast carcinoma (2); sporadic breast cancer (5); breast carcinoma in situ (36)
